GO term: inner plaque of mitotic spindle pole body
Species: Candida parapsilosis CDC317
Database: Gene Ontology annotations
Description: One of three laminate structures that form the mitotic spindle pole body; the inner plaque is in the nucleus.
Identifier: GO:0061497
Parent terms: is a inner plaque of spindle pole body; part of mitotic spindle pole body
Aspect: cellular component
Evidence codes: IEA electronic annotation

Genes annotated directly (2):
- TUB4 (gamma-tubulin): located in, IEA
- CPAR2_204760 (uncharacterized protein): located in, IEA
